DDX55 K562
Homo sapiens, ENCODE eCLIP, as collected in the RBP Gene Set Collection v1.0

Content: genes whose RNA carries reproducible eCLIP peaks of the protein in the named cell line

Bound RNAs (715):
AAMP, ABCA2, ABHD14B, ABHD15-AS1, ACAP3, ACIN1, ACRBP, ACTR1A, ACTR1B, ADAMTSL4, ADAR, ADGB, ADGRL1, ADIPOR2, AGAP3, AGRN, AHCY, AHSP, AK2, AKAP8L, AKR1A1, AKT1S1, AKT2, ANKRD13B, ANKRD52,
ANP32A, ANXA11, AP1S1, AP2B1, APOC1, APOE, APRT, ARAF, ARF5, ARFRP1, ARHGAP4, ARHGDIA, ARHGEF1, ARHGEF2, ARL10, ARL2, ARL2-SNX15, ARMC6, ARPC5L, ASF1B, ASIC4, ASL, ASPSCR1, ATAD3B, ATF4,
ATF6B, ATOX1, ATP2A3, ATP5F1D, ATP5MC1, ATP5ME, ATP5MF, ATP5MF-PTCD1, ATP6AP1, ATP6V0A1, ATP6V0B, ATP6V0D1, ATP6V0E1, ATP6V1G2-DDX39B, ATXN2L, ATXN7L3B, AUP1, BABAM1, BANF1, BAP1, BAX, BAZ2A, BBC3, BBLN, BCAP31,
BCKDHA, BCL2L2-PABPN1, BEX4, BICD2, BLCAP, BLM, BNIP3L, BOP1, BRD2, BRD4, BRI3BP, BSG, BST2, C19orf47, C19orf81, C1orf159, CALR, CAPN1, CARS1, CC2D1A, CCDC124, CCDC85B, CCDC9, CCND3, CCNI,
CCS, CD81, CDC34, CDK16, CDK2AP1, CENPT, CENPX, CERS2, CERS5, CFAP298, CFAP298-TCP10L, CHID1, CHMP4B, CISD2, CIZ1, CKS2, CLEC11A, CLIC1, CMIP, CMPK1, CMTR1, CNBP, COLGALT1, COPA, COPG2,
COPS5, COPS7B, COQ4, CORO7-PAM16, COX5B, COX7A2L, CPEB1, CPED1, CPNE7, CS, CSAG4, CTAG2, CTSA, CTSD, CTSH, CTSZ, CTTN, CTXN1, CUL7, CUX1, CXXC5, DAD1, DAZAP1, DCTN1, DCUN1D5,
DCXR, DDR1, DDX21, DDX39B, DDX6, DENND4B, DHRS2, DMPK, DMTN, DNAJB1, DNAJC11, DNM2, DNPH1, DOHH, DPM2, DPM3, DPP7, DYNC1H1, DYNC2I1, DYNC2I2, DYNLL2, EDC3, EEF1E1, EEF1E1-BLOC1S5, EGFL7,
EGLN2, EHBP1L1, EI24, EID1, EIF3G, EIF4A1, EIF4A2, EIF4G1, EIF5A, ELFN1-AS1, ELOF1, EMD, EML2, ENDOG, ENSA, EPB41L2, ERCC2, ERF, ESYT1, EXOSC4, FAAP100, FAAP20, FADS1, FADS3, FAHD2B,
FAM168B, FAM178B, FAM234A, FAM50A, FARSA, FASTKD4, FBL, FBXW2, FCHO1, FDPS, FERMT3, FGFR3, FIS1, FKBP8, FLII, FLNC, FOXRED1, FSCN3, FUS, G6PC3, GALK1, GALNT12, GANAB, GATA1, GCHFR,
GCN1, GDI1, GEMIN7, GFI1B, GFUS, GIGYF1, GLB1, GLRX5, GMPR, GNB1, GNB2, GOLGA2, GP1BB, GPCPD1, GPI, GPS1, GPX4, GRAMD1A, GRIPAP1, GSK3A, GSR, GTF2H4, H1-10, H2AX, HBQ1,
HCFC1R1, HDAC10, HDAC6, HGS, HIGD2A, HK2, HNRNPA2B1, HNRNPH1, HNRNPH3, HNRNPUL2, HNRNPUL2-BSCL2, HOOK2, HPCAL1, HSBP1, HSP90AA1, HSPA9, HSPG2, HUWE1, IARS2, ICAM5, IDH3B, IER2, IGF2R, IL40, ILF3,
ILRUN, IMP3, INO80E, INPPL1, ISYNA1, IVNS1ABP, JPT1, JUN, KDM4B, KDM5C, KDM6B, KEL, KHSRP, KIFC1, KIFC2, KLF1, KLF16, KLHL17, KLHL21, KMT5A, KMT5C, KRT10, LAMTOR4, LAMTOR5, LENG8,
LGALS1, LIMK1, LMBR1L, LMF2, LMNA, LMNB1, LRRC59, LSM12, LSM4, LSM7, LSR, LTBP4, LY6E, LYL1, MACROD1, MAD2L2, MAF1, MAGEA12, MAN1B1, MAN2C1, MAP3K10, MAP4, MAP4K4, MAPK3, MAPRE3,
MARCKSL1, MARK2, MARK4, MAZ, MBD3, MCL1, MCM5, MCM7, MCRS1, MDC1, MDK, METRN, METTL26, MFGE8, MFSD2B, MICOS10, MICOS10-NBL1, MIEN1, MIIP, MINK1, MIR639, MIR6858, MKNK2, MLF2, MLST8,
MMP17, MMS19, MOV10, MPDU1, MRFAP1L1, MRFAP1L2, MRPL28, MRPL38, MRPL4, MRPL52, MRPS18B, MT1G, MTA2, MTMR14, MVD, MYEOV, MYL4, MYL6, MYL6B, NAA10, NAE1, NAGA, NASP, NAT14, NBL1,
NDRG2, NDUFA1, NDUFA11, NDUFA13, NDUFA2, NDUFS5, NDUFS6, NDUFS7, NDUFV1, NECAB3, NEDD8, NEDD8-MDP1, NELFB, NFKBIL1, NHERF1, NHP2, NICOL1, NME3, NME4, NOC2L, NOSIP, NPM3, NPRL3, NR2F6, NRDC,
NSD3, NUBP2, NUP210, NUP214, OCIAD1, OPLAH, OSBP2, OTUB1, PABPC1, PABPN1, PAM16, PANK3, PAXX, PBXIP1, PCBP4, PCED1A, PDAP1, PDLIM4, PDLIM7, PDS5A, PET100, PEX14, PEX6, PFDN5, PFDN6,
PFKL, PFN1, PGGHG, PHC2, PHF1, PHKA2, PI4KB, PIAS4, PIEZO1, PIM3, PIN1, PIP4P1, PKD1, PKMYT1, PKP3, PLBD2, PLCB3, PLCG1, PLEKHJ1, PLIN3, PLOD1, PLP2, PLXNA3, PMPCA, PNKP,
POLD1, POLR2F, POLR2G, POMGNT1, POR, PPFIA3, PPM1G, PPP1CA, PPP1R12C, PPP1R14A, PPP1R14B, PPP1R15A, PPP1R35, PPP1R37, PPP1R42, PPP1R9B, PPP5C, PPP6R1, PRAME, PRDX2, PRDX6, PRG2, PRKACA, PRMT1, PRMT5,
PRPF19, PRRC2A, PSMB3, PSMD13, PSMG2, PSMG3, PTCD1, PTK2B, PTOV1, PTPA, PTPRA, PTPRS, PUF60, PYGO2, QPRT, R3HDM2, R3HDM4, RAB35, RAB4B-EGLN2, RAB5B, RABL6, RAC3, RAD23A, RANBP1, RASSF1,
RAVER1, RBM14, RBM14-RBM4, RBM22, RBM39, RBX1, RCCD1, REEP4, REEP6, RELA, REX1BD, REXO1, RFC4, RFLNA, RGL2, RGS14, RHOC, RHOT2, RMND5B, RNA5SP389, RNASE1, RNF166, RNF167, RNF187, RNF220,
RNF5, ROMO1, RPL11, RPL21, RPL41, RPS10, RPS10-NUDT3, RPS15, RPS9, RPUSD4, RRBP1, RRP1, RSKR, RTF2, RTL8C, RUSF1, SAMD4B, SARS2, SCAMP3, SCNM1, SCRIB, SEC31A, SELENOH, SELENON, SEMA4C,
SEMA7A, SENP3, SENP3-EIF4A1, SEPTIN5, SERPINB6, SETD1A, SF1, SF3B2, SGTA, SH3BP5L, SH3GLB2, SIGIRR, SIVA1, SKIC2, SLC12A4, SLC1A5, SLC25A1, SLC25A10, SLC25A37, SLC39A7, SLC3A2, SLC43A1, SLC4A2, SLC50A1, SLC6A8,
SMAP2, SMARCC2, SMARCD2, SMG5, SMG7, SMIM29, SNCG, SNHG29, SNORD3B-1, SNRNP25, SNRNP70, SNRPA, SNRPB, SNRPG, SPAG5, SPC24, SQSTM1, SRRM2, SRSF4, SRSF5, SSBP1, SSBP3, SSBP4, SSU72, ST6GALNAC6,
STARD8, STAT3, STIM1, STK25, STRN4, SUGP1, SUMO1, SYNGAP1, TAF15, TAOK2, TAPBP, TBPL1, TBX1, TCIRG1, TCOF1, TECR, TFR2, THAP7, THOC6, THRAP3, THUMPD1, TIMM23, TLE5, TMA7, TMC6,
TMED9, TMEM101, TMEM129, TMEM161A, TMEM181, TMEM256, TMEM256-PLSCR3, TMEM259, TMEM63B, TMSB10, TMUB1, TMUB2, TMX2, TNFRSF12A, TNPO2, TPD52L2, TPI1, TRA2A, TRAPPC6A, TRIAP1, TRIB3, TRIM41, TRIP10, TRIR, TRMT112,
TRMT2A, TROAP, TSKU, TSPAN14, TSPAN4, TSPYL1, TTC31, TTLL12, TUBB4B, TXNRD2, U2AF2, UAP1, UBAC1, UBALD2, UBE2A, UBE2G2, UBE2I, UBE2K, UBE2M, UBE2S, UBL5, UBN2, UBP1, UBQLN4, UNC119,
UNC45A, UQCC2, URM1, USF2, USP10, USP39, UXT, VAMP8, VASP, VAT1, VEGFA, VHL, VPS13C, VPS28, WBP2, WDR5, WDR6, WDR74, WDR82, XAB2, YDJC, YIF1B, YIPF2, YKT6, YPEL3,
YWHAG, ZBED6, ZBTB48, ZC3H11A, ZC3H18, ZFP36L1, ZMIZ2, ZMYND19, ZNF316, ZNF414, ZNF444, ZNF664, ZNF692, ZNF768, ZWINT
